Phenotype: ocular segment
Species: Drosophila melanogaster
Database: FlyBase phenotype annotations (phenotypic class, or the anatomical structure affected)
Description: Head segment derived from the second embryonic segment (between the labral and antennal segments). In the larva, this segment includes Bolwig's organ.
Identifier: FBbt:00000005
Parent terms: is a procephalic segment
Child terms with annotated genes: larval ocular segment (48)

Genes whose perturbation gives this phenotype (8):
- bcd (bicoid): bcd<6> PMID:12154120; bcd<6>; bcd<unspecified> PMID:16280349
- ems (empty spiracles): ems<3> PMID:7915837
- fs(1)M3 (female sterile (1) M3): fs(1)M3<1901> PMID:2516795
- fs(1)N (female sterile (1) Nasrat): fs(1)N<12> PMID:2516795
- Raf (Raf oncogene): Raf<7> (germline clone) PMID:2499512
- tor (torso): tor<1> PMID:2516795; tor<2> PMID:2516795
- trk (trunk): trk<R153> PMID:2516795; trk<3> PMID:2516795
- tsl (torso-like): tsl<1> PMID:2516795

Further genes annotated to more specific terms (47):
oop, rho, rambl, anon-VII-I8, anon-XII-F3, hid, ci, ptc, aop, alf, roam, gl, pum, hh, anon-II-E9, Dronc, ea, knax, ato, aos, spi, jok, beat-Ia, sine, fu,
eya, nate, Debcl, shg, Dscam1, dpp, Hsc70-4, exd, smo, dock, btd, Egfr, anon-VIII-E7, tll, pnt, Fas2, cact, anon-VII-C7, anon-VI-C4, so, AIF, abs
